TG(16:0/18:1(11Z)/20:5(5Z,8Z,11Z,14Z,17Z))
Homo sapiens, Harmonizome dataset HMDB Metabolites of Enzymes

Link: http://www.hmdb.ca/metabolites/HMDB44105
Set type: metabolite
Association: protein-metabolite associations by manual literature curation
Measurement: association by literature curation

Genes (34):
MGLL, LPL, CES1, CEL, LIPC, MOGAT2, APOA1, APOC3, PNLIPRP2, CPT1A, APOA5, DGAT1, LIPE, CETP, MTTP, MOGAT3, PNLIP, CD36, APOA4, DGAT2, PNLIPRP1, SLC27A1, CPT1B, PNPLA4, APOE,
APOB, LIPF, LIPA, PNPLA3, MOGAT1, PLB1, LIPG, CPT2, P4HB
